# tubulin-glutamic acid ligase activity (GO:0070740)

Organism: Mus musculus
Source: miEAA, GO Annotations indirect mature

microRNAs (19):
mmu-miR-466p-3p, mmu-miR-374b-5p, mmu-miR-5123, mmu-miR-709, mmu-miR-369-3p, mmu-miR-362-3p, mmu-miR-466c-3p, mmu-miR-298-5p, mmu-miR-466b-3p, mmu-miR-1903, mmu-miR-1192, mmu-miR-31-5p, mmu-miR-804, mmu-miR-495-3p, mmu-miR-546, mmu-miR-3082-3p, mmu-miR-3102-5p, mmu-miR-1839-5p, mmu-miR-329-3p
